# fructose 1,6-bisphosphate metabolic process

Organism: Drosophila melanogaster
Source: Gene Ontology annotations
Aspect: biological process
Evidence codes: IBA biological aspect of ancestor; IDA direct assay

The chemical reactions and pathways involving fructose 1,6-bisphosphate, also known as FBP. The D enantiomer is a metabolic intermediate in glycolysis and gluconeogenesis.

Genes annotated directly (2):
- Ald1 (Aldolase 1): involved in, IDA PMID:8537310; IBA
- Pfk (Phosphofructokinase): involved in, IDA PMID:2935142; IBA

Identifier: GO:0030388
Synonyms: fructose 1,6-bisphosphate metabolism
Parent terms: is a organophosphate metabolic process; is a carbohydrate derivative metabolic process
